PD182486
Homo sapiens, Probes & Drugs

Targets (4):
- ADRA2B (adrenoceptor alpha 2B): biochemical pActivity 5.68
- ADRA2C (adrenoceptor alpha 2C): biochemical pActivity 5.68
- PNMT (phenylethanolamine N-methyltransferase): biochemical pActivity 5.08
- ADRA2A (adrenoceptor alpha 2A): biochemical pActivity 5.68
